# fructokinase activity

Organism: Sus scrofa
Source: Gene Ontology annotations
Aspect: molecular function
Evidence codes: IBA biological aspect of ancestor; IEA electronic annotation; ISS sequence or structural similarity

Catalysis of the reaction: ATP + D-fructose = ADP + D-fructose 6-phosphate.

Genes annotated directly (4):
- HK3 (hexokinase 3): enables, IBA
- HK2 (hexokinase 2): enables, IBA; ISS; IEA
- HKDC1 (hexokinase domain containing 1): enables, IBA
- HK1 (hexokinase 1): enables, IBA

Identifier: GO:0008865
Parent terms: is a hexokinase activity
